Gene set: abnormal circulating gastrin level
Species: Mus musculus (genes given as human orthologs)
Database: Harmonizome dataset MPO Gene-Phenotype Associations
Description: anomalous concentration in the blood of polypeptide hormones secreted by the pyloric-antral mucous lining of the stomach that induces the secretion of gastric juice by the parietal cells of the gastric glands; they also occur in the central nervous system where they are presumed to be neurotransmitters (Mammalian Phenotype Ontology, MP_0004730)
Link: http://www.informatics.jax.org/searches/Phat.cgi?id=MP:0004730
Set type: phenotype
Association: gene-phenotype associations from phenotyping studies of knockout mice
Measurement: association by various assays depending on phenotype

Genes (10):
- MCOLN1 (mucolipin TRP cation channel 1)
- ATP4B (ATPase H+/K+ transporting subunit beta)
- KCNE2 (potassium voltage-gated channel subfamily E regulatory subunit 2)
- KCNQ1 (potassium voltage-gated channel subfamily Q member 1)
- SST (somatostatin)
- CPE (carboxypeptidase E)
- ATP4A (ATPase H+/K+ transporting subunit alpha)
- HRH2 (histamine receptor H2)
- NKX6-3 (NK6 homeobox 3)
- CCKBR (cholecystokinin B receptor)
